PD005415
Homo sapiens, Probes & Drugs

Targets (7):
- CYP3A4 (cytochrome P450 family 3 subfamily A member 4): biochemical pActivity 5.58
- CDK2 (cyclin dependent kinase 2): biochemical pActivity 4.75
- PTK2 (protein tyrosine kinase 2): biochemical pActivity 4.71
- EPHB2 (EPH receptor B2): biochemical pActivity 7.3
- JAK3 (Janus kinase 3): biochemical pActivity 4.69
- EPHB4 (EPH receptor B4): biochemical pActivity 7.05; cellular pActivity 6.72
- CSK (C-terminal Src kinase): biochemical pActivity 4.97
